Gene list: LS_3min_LPS vs ctrl_RAW264.7_macrophage (Mouse) [20222745]
Species: Mus musculus (genes given as human orthologs)
Database: Harmonizome dataset SILAC Phosphoproteomics Signatures of Differentially Phosphorylated Proteins for Drugs
Study: PMID:20222745
Set type: drug perturbation
Association: protein-drug associations by differential phosphorylation of protein following treatment of cells with drug
Measurement: protein phosphorylation by SILAC

Increased phosphorylation (98):
- HNRNPA1 (heterogeneous nuclear ribonucleoprotein A1)
- WDR26 (WD repeat domain 26)
- CDK12 (cyclin dependent kinase 12)
- PI4KA (phosphatidylinositol 4-kinase alpha)
- BCLAF1 (BCL2 associated transcription factor 1)
- LCP1 (lymphocyte cytosolic protein 1)
- KBTBD11 (kelch repeat and BTB domain containing 11)
- RNF20 (ring finger protein 20)
- AZI2 (5-azacytidine induced 2)
- HTATSF1 (HIV-1 Tat specific factor 1)
- UBA2 (ubiquitin like modifier activating enzyme 2)
- ABCF1 (ATP binding cassette subfamily F member 1)
- SRSF11 (serine and arginine rich splicing factor 11)
- RBM19 (RNA binding motif protein 19)
- HNRNPU (heterogeneous nuclear ribonucleoprotein U)
- EPS15 (epidermal growth factor receptor pathway substrate 15)
- HNRNPD (heterogeneous nuclear ribonucleoprotein D)
- FTH1 (ferritin heavy chain 1)
- CHD4 (chromodomain helicase DNA binding protein 4)
- NDRG2 (NDRG family member 2)
- GPATCH2 (G-patch domain containing 2)
- DNAJC5 (DnaJ heat shock protein family (Hsp40) member C5)
- ARHGAP30 (Rho GTPase activating protein 30)
- NOP56 (NOP56 ribonucleoprotein)
- SRRM2 (serine/arginine repetitive matrix 2)
- DNAJC2 (DnaJ heat shock protein family (Hsp40) member C2)
- TFG (trafficking from ER to golgi regulator)
- YBX3 (Y-box binding protein 3)
- GNL1 (G protein nucleolar 1)
- MTA3 (metastasis associated 1 family member 3)
- MAP3K20 (mitogen-activated protein kinase kinase kinase 20)
- FNBP4 (formin binding protein 4)
- PSMA3 (proteasome 20S subunit alpha 3)
- TFDP1 (transcription factor Dp-1)
- MAP4 (microtubule associated protein 4)
- PLEKHO2 (pleckstrin homology domain containing O2)
- EIF5B (eukaryotic translation initiation factor 5B)
- EIF3J (eukaryotic translation initiation factor 3 subunit J)
- NUCLEOLIN (nucleolin multifunctional protein)
- MYH9 (myosin heavy chain 9)
- CANX (calnexin)
- CHKA (choline kinase alpha)
- PDCD4 (programmed cell death 4)
- CIT (citron rho-interacting serine/threonine kinase)
- RIPK2 (receptor interacting serine/threonine kinase 2)
- SDE2 (spliceosome associated SDE2)
- BIRC6 (baculoviral IAP repeat containing 6)
- EIF2S2 (eukaryotic translation initiation factor 2 subunit beta)
- NEK3 (NIMA related kinase 3)
- NIPBL (NIPBL cohesin loading factor)
- KPNA3 (karyopherin subunit alpha 3)
- NKAP (NFKB activating protein)
- H1-5 (H1.5 linker histone, cluster member)
- LIG3 (DNA ligase 3)
- PDIA6 (protein disulfide isomerase family A member 6)
- LRRFIP1 (LRR binding FLII interacting protein 1)
- PGK1 (phosphoglycerate kinase 1)
- NPM1 (nucleophosmin 1)
- DYNC1LI1 (dynein cytoplasmic 1 light intermediate chain 1)
- AFDN (afadin, adherens junction formation factor)
- NVL (nuclear VCP like)
- NUCKS1 (nuclear casein kinase and cyclin dependent kinase substrate 1)
- MED24 (mediator complex subunit 24)
- LIG1 (DNA ligase 1)
- PDPK1 (3-phosphoinositide dependent protein kinase 1)
- GTPBP1 (GTP binding protein 1)
- CLNS1A (chloride nucleotide-sensitive channel 1A)
- DDX55 (DEAD-box helicase 55)
- HIPK1 (homeodomain interacting protein kinase 1)
- YTHDC1 (YTH N6-methyladenosine RNA binding protein C1)
- ARHGEF1 (Rho guanine nucleotide exchange factor 1)
- HP1BP3 (heterochromatin protein 1 binding protein 3)
- FKBP15 (FKBP prolyl isomerase family member 15)
- PRRC2A (proline rich coiled-coil 2A)
- PPAN (peter pan homolog)
- AP3D1 (adaptor related protein complex 3 subunit delta 1)
- WEE1 (WEE1 G2 checkpoint kinase)
- DIS3L2 (DIS3 like 3'-5' exoribonuclease 2)
- EIF4B (eukaryotic translation initiation factor 4B)
- CAP1 (cyclase associated actin cytoskeleton regulatory protein 1)
- FAM76B (family with sequence similarity 76 member B)
- ST13 (ST13 Hsp70 interacting protein)
- KNOP1 (lysine rich nucleolar protein 1)
- SRRM1 (serine and arginine repetitive matrix 1)
- H1-3 (H1.3 linker histone, cluster member)
- LARP1 (La ribonucleoprotein 1, translational regulator)
- MCM2 (minichromosome maintenance complex component 2)
- EIF3B (eukaryotic translation initiation factor 3 subunit B)
- ARHGEF6 (Rac/Cdc42 guanine nucleotide exchange factor 6)
- CCNL1 (cyclin L1)
- PA2G4 (proliferation-associated 2G4)
- DDX46 (DEAD-box helicase 46)
- EIF4G1 (eukaryotic translation initiation factor 4 gamma 1)
- H1-4 (H1.4 linker histone, cluster member)
- RBM10 (RNA binding motif protein 10)
- PPP4R2 (protein phosphatase 4 regulatory subunit 2)
- ERCC6L (ERCC excision repair 6 like DNA helicase)
- ARGLU1 (arginine and glutamate rich 1)

Decreased phosphorylation (13):
CHLSN GNL3 AGPS SPOUT1 ZW10 GOLM1 NRBF2 PTPN18 AHNAK2 PRKAG2 TMEM87B CUL3 LNPK
